# TNK family tyrosine kinases

Organism: Homo sapiens
Source: HGNC gene groups

References: PMID:21637378.

Members (2):
- TNK1 (tyrosine kinase non receptor 1)
- TNK2 (tyrosine kinase non receptor 2)

Identifier: HGNC group 1643
Parent terms: subgroup of Non-receptor tyrosine kinases
